Organism: Homo sapiens
Source: Harmonizome dataset Sanger Dependency Map Cancer Cell Line Proteomics
Set type: cell line
Association: gene-cell line associations by differential expression of genes across cell lines
Measurement: protein expression by mass spectrometry

Higher abundance (97):
HOXC10, NASP, GAP43, RAC3, YEATS2, KCTD12, PKP3, OSBPL3, PPP1R9B, MAP2, H1-1, VEZF1, MPST, RNF2, XPO5, DCLK1, ELAVL4, YY1, UBE2O, HAND2, TUBB3, TAOK3, LIG3, CHAMP1, PSMC3IP,
ADNP, NECAB2, SEC24D, TUBB2B, CNRIP1, PDXP, ABI2, MBTD1, PYGL, CBX8, FNBP4, FTO, SRA1, MSH6, GTF2B, LOC105378547, KLC1, SSBP3, OXLD1, SUFU, TSLIG2, SAP30, MSH2, KPNB1, CEP44,
AMPD2, ISOC1, BRD3, GPRIN1, VAMP2, GDI1, PARP1, ATAT1, EFR3A, POGZ, PDS5B, UBQLN4, CLASP2, DDAH1, ZC2HC1A, DPYSL4, LANCL1, SPC25, KIF21A, DPYSL2, STMN2, ZMYM2, SNX4, LRRC40, GLCCI1,
CEP170, UIMC1, COXFA4L3, IRGQ, PCDH1, RUFY3, AASDHPPT, IWS1, GEMIN4, CBX1, SNAP25, MDN1, SLC25A20, ZNF512, ITGA6, CASZ1, RCOR3, TIPRL, ASCL4, EPB41L5, ASH2L, MYT1

Lower abundance (100):
CDK5RAP3, IQGAP1, DEPDC1B, IQGAP2, UFL1, NDUFB6, TIMM21, SSR3, HSBP1, ANKRD44, VPS13C, SEC11A, DDRGK1, POLR2M, HEXB, MEF2B, DSCC1, ZFAND1, NTHL1, DNM1P26, DAG1, SSR1, APOB, AK6, GMPR2,
VMA12, WIPF2, UBTF, MALSU1, SEC61G, MSL1, MCAT, DHRS1, GPR45, MRPL52, PTER, MTERF3, S100A6, TIMM8B, SDR39U1, CCDC106, SH3KBP1, TMED2, LRRC37A5P, AIFM1, NAA30, TMEM109, DHX57, FAM120A, ETFA,
TAPBP, ATL3, SNX17, NPC2, SLC25A3, ATP6AP1, RAB13, TMOD3, TMED7, IDH3A, PLS3, CLCN7, NOL12, TIMM22, MEPCE, NUDT10, ASCC1, CDC123, SCYL1, GOLPH3L, MEMO1, SFXN2, ETFB, ZWINT, GPD2,
EMC4, GOLT1B, GPATCH8, COMMD8, GFER, ATG4B, AP1S2, SPRY4, POFUT1, FBN1, FXN, GTPBP6, CHMP2B, CAPN7, ABCB7, BCAS3, FMN1, SLC75A1, GSTK1, ANXA2, MTOR, RPP14, TMEM184C, MAGEA4, EYA3

Gene set: MHH-NB-11
cell line derived from Neuroblastoma Metastasis (Cell Model Passports, SIDM00387)
Link: https://cellmodelpassports.sanger.ac.uk/passports/SIDM00387
